FLI1 20887958 ChIP-Seq HPC-7 Mouse
Mus musculus, Enrichr library ChEA 2022

Study: PMID:20887958
Set type: target genes near binding peaks of a transcription factor in ChIP experiments
Resource: https://maayanlab.cloud/chea3/

Genes (1534):
Aacs, Abca5, Abcg8, Abhd13, Abhd3, Abhd4, Abl1, Ablim2, Acad11, Acbd5, Acbd6, Acbd7, Ccr10, Aco2, Acox2, Acp2, Actb, Actn1, Actn4, Adamts10, Adamts13, Adamts6, Adat2, Adck2, Adck5,
Adcy6, Adcy7, Add3, Afmid, Agbl5, Agk, Agpat5, Ahdc1, Ahi1, Ahsa1, Aim2, Aip, Akap13, Akap8l, Akr1b10, Akt1s1, Aldh8a1, Aldh9a1, Alg11, Alg8, Alox12, Alox5ap, Amacr, Amz2, Anapc13,
Anapc7, Angel2, Ankhd1, Ankmy2, Ankra2, Ankrd13c, Ankrd16, Ankrd24, Ankrd44, Ankrd48, Ankrd54, Ankrd9, Ano8, Aox1, Ap1g1, Ap1g2, Ap1m1, Ap2a2, Ap2b1, Ap2m1, Ap3m1, Ap3s1, Ap4e1, Ap4m1, Apbb3,
Apobec2, Apoe, Arb2a, Arf1, Arfgap2, Arhgap1, Arhgap15, Arhgap28, Arhgap30, Arhgef17, Arhgef2, Arhgef3, Arhgef4, Arid1b, Arid3a, Arid3b, Arid3c, Arid5a, Arl11, Arl6ip1, Arl8b, Arl9, Armc7, Armc9, Arpc2,
Arpc3, Arpc4, Arpc5, Arrb1, Arrb2, Arrdc5, As3mt, Asb1, Ascl3, Astl, Atf4, Atf6, Atf6b, Atg16l1, Atg2a, Atic, Atp13a1, Atp13a2, Atp13a3, Atp1a3, Atp2a3, Atp6v0a1, Atp6v1f, Atp6v1g2, Atrip,
Aup1, Aurkaip1, Axl, B3galnt2, B3gat3, B4galt5, B4galt7, B9d2, Bach1, Banp, Bax, Baz1b, Bbs10, Bbs9, Bcat2, Bcl10, Bcl2l13, Bcl7b, Bco2, Bcs1l, Best1, Bfar, Bin3, Birc6, Bivm,
Blvrb, Bmp8a, Bola1, Brms1l, Btbd19, Btbd9, Btg4, Btnl2, Btrc, Bysl, C1d, C2cd3, Calhm2, Calr, Calu, Camkk2, Camta2, Canx, Capn10, Capn5, Caprin1, Capza2, Carf, Cask, Casp2,
Casp3, Casp7, Casp8, Cass4, Cbr4, Cbx3, Ccdc12, Ccdc126, Ccdc142, Ccdc163, Ccdc28b, Ccdc32, Ccdc50, Ccdc59, Ccdc63, Ccdc87, Ccdc9, Ccdc93, Ccl4, Ccnc, Ccnd3, Ccndbp1, Ccnt2, Ccpg1, Ccr2,
Cct3, Cct4, Cct7, Cct8, Cd151, Cd180, Cd244a, Cd274, Cd48, Cd52, Cd74, Cd84, Cdc16, Cdc42se1, Cdca3, Cdcp2, Cdh24, Cdk10, Cdk11b, Cdk15, Cdkn1a, Cdnf, Cdt1, Cela1, Celsr2,
Cenpa, Cenpl, Cenpn, Cenpo, Cep192, Cfc1, Cfl1, Cflar, Chaf1a, Chchd5, Chd1, Chmp1a, Chmp5, Chordc1, Chpf2, Chst11, Churc1, Cic, Cisd3, Cish, Cited2, Ciz1, Cks2, Clec12b, Clec16a,
Clec1a, Clec5a, Clec9a, Clic1, Clip2, Cln5, Clpp, Clta, Cmas, Cmbl, Cmtm3, Cmtm6, Cmtm7, Cmtm8, Cnnm3, Cnot8, Cnr2, Cnrip1, Cnst, Coasy, Commd5, Commd7, Copa, Cops7b, Cops8,
Coq3, Cox5b, Cpa6, Cpsf3, Cpt2, Creb1, Creb3, Creg1, Cript, Crlf2, Crtc2, Csf2ra, Csf2rb, Csf3r, Csnk2a1, Csnk2b, Cspp1, Csrp1, Cstf1, Cstf2t, Ctdspl, Ctse, Cttnbp2nl, Cul4a, Cul7,
Cux1, Cxcl2, Cxcr2, Cxcr3, Cxxc1, Cxxc4, Cxxc5, Cyb5r4, Cyp27a1, Cyth4, D2hgdh, Dalrd3, Dapk3, Dars2, Dazap1, Dbi, Dbnl, Dbp, Dbt, Dcaf6, Dclre1a, Dclre1b, Dclre1c, Dcp1a, Dcps,
Dctn5, Dctpp1, Ddi1, Ddit3, Ddx11, Ddx42, Ddx46, Ddx5, Ddx55, Dedd, Def6, Dennd2d, Dennd4b, Depdc1b, Dera, Dgcr6, Dhps, Dhrs7b, Hrh2, Dlec1, Dlg4, Dmwd, Dnaja1, Dnaja3, Dnajb12,
Dnajb2, Dnajc11, Dnajc17, Dnajc5, Dnm2, Dntt, Dnttip1, Dnttip2, Dohh, Dpep2, Dpm2, Dpp8, Dr1, Drc8, Drg2, Dtwd1, Dtx2, Dus3l, Dusp19, Dusp6, Dvl2, Dync1i2, Dync1li1, E2f4, E2f8,
Eaf1, Ebi3, Edc4, Edem3, Eef1b2, Eef1g, Efcab7, Egfl7, Egln2, Egr2, Ehd1, Eif1ad, Eif2ak3, Eif2b5, Eif2s1, Eif3f, Eif3j1, Eif4a2, Eif4ebp1, Elac2, Elmo1, Elovl6, Emilin1, Eml4, Emp1,
Enpp5, Eny2, Ephb2, Epn1, Ercc1, Ercc3, Ercc5, Erlin2, Esrp2, Etfb, Evi2a, Evpl, Exd2, Exoc8, Exosc4, Extl2, Eya2, Ezh1, F10, F2rl2, F2rl3, Fads2, Fahd1, Fam111a, Fam120b,
Fam167b, Fam168a, Fam32a, Fam53b, Fam53c, Fam76b, Fam98b, Fanci, Fancl, Farsa, Fastkd2, Fbxl2, Fbxl4, Fbxo10, Fbxo22, Fbxo28, Fbxo36, Fbxw11, Fbxw2, Fcf1, Fcrlb, Fdxacb1, Fem1a, Fgfr1op2, Filip1,
Fkbp1a, Fkbp8, Fkbpl, Flot1, Fmc1, Fnbp4, Fndc4, Foxn2, Frs2, Fth1, Fubp3, Fuca1, Fxyd5, Fyn, Gab2, Gabpa, Gal3st4, Gale, Galk2, Galr3, Ganc, Gas2l3, Gbp4, Gbx1, Gbx2,
Gcc2, Gcnt4, Gdap2, Gdi2, Gemin6, Gfer, Gfi1b, Gfm1, Gfm2, Ggt5, Galt, Gimap1, Gimap5, Gimap6, Gin1, Gins3, Glb1, Glrx2, Glrx5, Gmfg, Gnai2, Gnl2, Gnpat, Golga3, Gon4l,
Gorab, Gp1ba, Gp9, Gpaa1, Gpatch2, Gpatch3, Gpatch4, Gpbp1l1, Gpn2, Gpr107, Gpr183, Gpr65, Gpr84, Gpsm1, Gpsm3, Gpx1, Gpx2, Gpx4, Gramd1a, Grap, Grk4, Grk6, Grm6, Grpel1, Gsto2,
Gtf2e2, Gtf2h3, Gtf2h4, Gtpbp3, Gtse1, Gys1, Harbi1, Hars2, Havcr2, Hcfc1r1, Hcfc2, Hcls1, Hcst, Hdac9, Hddc2, Heatr1, Hemk2, Herc2, Hes6, Hgsnat, Hhex, Higd1a, Higd2a, Hmg20a, Hnrnpf,
Hnrnpul2, Hps1, Hps5, Hs1bp3, Hsbp1, Hsd3b7, Hspb9, Htr2a, Ica1, Icam1, Icam5, Icmt, Ier2, Ier3, Ier3ip1, Ifih1, Ifit2, Ifnar1, Ifne, Ifngr2, Ift38, Ift56, Ift88, Imp3, Igfbp4,
Igsf8, Il12a, Il18rap, Il3ra, Ilf2, Impact, Impdh2, Ing1, Ing4, Inpp5d, Insig1, Ints12, Ints4, Ints9, Ipcef1, Ippk, Irak3, Irf1, Irgq, Iscu, Isg20, Isl2, Itga4, Itgal, Itgb2,
Itm2c, Itpa, Itpkb, Itpr3, Itpripl1, Jag2, Jagn1, Jun, Kbtbd4, Elk1, Kcnu1, Kctd1, Kctd20, Kdm5a, Rbp2, Kdm5c, Kif9, Kifap3, Kifc1, Kifc2, Kin, Sco1, Klc4, Klf2, Klhdc10, Klhdc2,
Klhdc3, Klhl22, Klk8, Klrd1, Klrk1, Kpna1, Krcc1, Krr1, Krt8, Laptm4a, Laptm4b, Laptm5, Lbh, Ldha, Lhx5, Lilrb4a, Tgs1, Lipt2, Lpar5, Lpcat2, Lpin2, Lpo, Lpp, Lpxn, Lrp10,
Lrp8, Lrrc41, Lrrc45, Lrrc47, Lrrc61, Lrrfip1, Lrriq3, Lsm1, Lsm2, Lsm4, Luc7l, Ly6g6f, Ly96, Lyl1, Lyn, Lypd4, Lyrm2, Lysmd1, Lzic, Mad2l1, Magix, Magoh, Man1b1, Map2k2, Map3k2,
Map3k7, Map4k1, Mapk1, Mapk12, Mapk14, Mapk8, Matn1, Mbd2, Mcee, Mcfd2, Mcl1, Mcm3ap, Mcph1, Mcts2, Mdn1, Mea1, Med20, Med4, Mef2d, Mettl8, Mff, Mga, Mgat4b, Mgst2, Mical1,
Midn, Mier2, Mink1, Mks1, Mllt11, Mlx, Atr, Mmd, Mnt, Mocs1, Mocs3, Mon1b, Morc3, Mospd3, Mpo, Mpz, Mri1, Mrpl1, Mrpl12, Mrpl16, Mrpl21, Mrpl24, Mrpl27, Mrpl28, Mrpl30,
Mrpl33, Mrpl34, Mrpl38, Mrpl44, Mrpl52, Mrps10, Mrps18a, Mrps18c, Mrps31, Mrps34, Mrps35, Ms4a15, Msh6, Msn, Mta3, Mtch2, Mtf2, Mtif2, Mtmr4, Mtmr6, Mtor, Mtrf1l, Muc1, Muc13, Mxra8,
Myd88, Myg1, Myl12b, Myl4, Myl6b, Mylip, Mynn, Myo19, Myo1c, Myo1f, Myo1h, Myom1, Mypop, Naa35, Naa50, Nadk, Nagk, Naglu, Napg, Nat14, Nbn, Nbr1, Ncapd2, Ncapd3, Nceh1,
Ncf2, Ncf4, Nckap1l, Ndufa10, Ndufa6, Ndufa7, Ndufb3, Ndufb5, Ndufb6, Ndufs2, Ndufs7, Ndufv2, Nek4, Neurl3, Nfib, Nfkb2, Nfkbid, Nfkbie, Nfkbil1, Ngdn, Ngrn, Nip7, Nkap, Nkg7, Nkiras1,
Nktr, Nlk, Nlrp3, Nmb, Nme7, Nod1, Nol10, Nol12, Nol8, Nolc1, Nom1, Nomo1, Nop58, Nos3, Nosip, Nprl2, Nptn, Nr1h3, Nr1h4, Nsfl1c, Nsl1, Nsun2, Nsun5, Nt5c2, Nt5dc3,
Nub1, Nubp2, Nucleolin, Nudt13, Nudt5, Nufip1, Nufip2, Nup155, Nup214, Nup50, Nupr1, Nwd1, Obscn, Ociad1, Ocln, Ocrl, Odf4, Ogdh, Ogfod1, Ogfr, Ogt, Oit3, Optc, Id3, Orai2,
Ormdl1, Ormdl3, Osbpl3, Osbpl5, Osbpl7, Oscar, Osgepl1, Otud4, Otud5, Oxnad1, Oxr1, P2rx1, P2rx7, P2ry13, P2ry14, Paf1, Pafah2, Paics, Paip1, Paip2, Pak1ip1, Palld, Pan3, Parp16, Parp9,
Pars2, Parvg, Patl2, Patz1, Pcdhgc4, Pcgf1, Pcif1, Pcmtd2, Pcna, Pcnp, Pcsk4, Pdcd11, Pdcd7, Pdcl3, Pde10a, Pdss1, Pdss2, Pef1, Per3, Pex11b, Pex6, Pf4, Pfdn2, Pfdn5, Pfn1,
Pgam2, Phb2, Phc2, Phf12, Phf23, Phkg2, Phyh, Pi16, Pi4k2a, Picalm, Pigc, Pigm, Pih1d2, Pik3c3, Pik3ip1, Pik3r4, Pim3, Pin1, Pisd, Pitpnb, Pkd2l2, Pkdcc, Pkig, Pla2g15, Plaur,
Plcg1, Pld4, Plek, Plekha4, Plekhb2, Plk4, Plod3, Plscr1, Plscr2, Plxnb3, Pnkp, Pnn, Podnl1, Pofut2, Pogz, Pold4, Polq, Rpa2, Polr3b, Pomp, Pomt1, Pomt2, Pon2, Pop5, Pop7,
Ppa2, Ppan, Ppdpf, Ppid, Ppif, Ppil4, Ppm1g, Ppm1m, Ppp1ca, Ppp1r10, Ppp1r14b, Ppp1r16b, Ppp1r9b, Ppp2r1a, Pramel12, Prdx1, Prf1, Prkar1a, Prkce, Prkcsh, Prkd2, Prkdc, Prpf19, Prpf31, Prpf4,
Prpf6, Prr13, Prrg2, Prrt2, Prss16, Prtn3, Psat1, Psd4, Psma2, Psma6, Psmb10, Psmb3, Psmc2, Psmd1, Psmd12, Psmd13, Psmd2, Psmg4, Ptafr, Ptbp1, Ptdss1, Pten, Ptgds, Ptgr2, Ptgs1,
Ptgs2, Ptma, Ptp4a2, Ptpn22, Ptpn7, Ptprn, Pts, Pttg1ip, Puf60, Pum2, Tns1, Pyroxd1, Pyroxd2, Qrsl1, Qtrt1, R3hdm1, Rab11fip3, Rab18, Rab23, Rab25, Rab26, Rab2a, Rab3gap2, Rab43, Rab44,
Rab4a, Rab5c, Rabif, Rad1, Rae1, Raf1, Ralgapa1, Ramp2, Ran, Ranbp2, Rapgef6, Rara, Rasgrp2, Rasgrp4, Raver1, Rbbp5, Rbm12b1, Rbm25, Rbm33, Rbm45, Rbpms2, Rcn2, Rcn3, Rcor1, Rdh10,
Rdh13, Relt, Rfc3, Rfx7, Rgs14, Rhobtb1, Rhoh, Rhoq, Ric8b, Rimbp3, Rin3, Riok1, Riok2, Riok3, Rnase4, Rnase6, Rnasek, Rnasel, Rnf121, Rnf166, Rnf167, Rnf180, Rnf20, Rnf4, Rnf41,
Rnf8, Rpl10a, Rpl18, Rpl19, Rpl21, Rpl27, Rpl28, Rpl29, Rpl31, Rpl36, Rpl37, Rpl37a, Rpl38, Rpl4, Rpl41, Rpl5, Rpl6, Rpl8, Rplp1, Rpp14, Rps10, Rps14, Rps19, Rps21, Rps27,
Rps6kl1, Rps9, Rptor, Rraga, Rrm1, Rrp15, Rsbn1, Rsl24d1, Rsph1, Rtel1, Rttn, Ruvbl1, Rwdd2b, Rxrb, S100a10, S100a4, S100a6, Cabp1, S1pr4, Sack1f, Sap18, Sash3, Sass6, Scaf1, Scamp3,
Scamp4, Scamp5, Scap, Scml4, Scrn3, Scube1, Scyl3, Sdccag8, Sdf2, Sec14l1, Sec23b, Sec23ip, Sec24c, Senp7, Serbp1, Serinc5, Serpinb12, Serpinb2, Serpine1, Serpini1, Sertad1, Setx, Sf3a2, Sf3a3, Sf3b4,
Sf3b5, Sfpq, Sft2d2, Sfxn3, Sgip1, Sh2d3c, Sh3bp1, Sh3bp5l, Sh3gl1, Shc1, Shoc2, Shprh, SIGLEC5, Sik3, Sike1, Sirpa, Sit1, Slamf1, Slamf7, Slamf9, Slc14a2, Slc15a3, Slc17a4, Slc18a1, Slc18a2,
Slc1a4, Slc1a7, Slc22a8, Slc23a2, Slc25a10, Slc25a16, Slc25a20, Slc25a38, Slc25a41, Slc26a11, Slc27a2, Slc27a3, Slc29a1, Slc31a1, Slc33a2, Slc34a3, Slc35b2, Slc35b4, Slc35f5, Slc36a2, Slc37a2, Slc37a4, Slc41a3, Slc43a2, Slc43a3,
Slc44a3, Slc4a1ap, Slc6a12, Slc6a6, Slc9a1, Slc9a8, Slc9d1, Slfn5, Smad5, Smarca2, Smcr8, Smg1, Smg7, Smn1, Smug1, Snip1, Snrnp200, Snrpc, Snrpd1, Snrpg, Snupn, Snx11, Snx17, Snx3, Snx30,
Sox5, Sp140, Sp6, Spag1, Spata6, Spg7, Spns1, Spred2, Spsb4, Add1, Srebf2, Srfbp1, Srp19, Srp9, Ssb, Ssbp1, Ssh2, Ssr2, Ssr4, Ssrp1, St7l, Stard3, Stat5a, Stat6, Stim2,
Stip1, Stk11ip, Stk16, Stk25, Stk35, Stk4, Stk40, Stoml1, Stx16, Stx1a, Stx1b, Stxbp2, Sucnr1, Sugt1, Sult6b1, Sumf2, Supt3, Supt4a, Surf2, Sycn, Sys1, Tab1, Tac4, Taf13, Taf5,
Tagln2, Tal1, Tank, Taok3, Tap2, Tarbp2, Tars2, Tatdn2, Tax1bp1, Tbc1d10b, Tbc1d10c, Tbc1d22b, Tbc1d30, Tbck, Tbl1xr1, Tbp, Tbrg4, Tcp1, Tcp11l2, Tctn2, Tdp1, Tecr, Tes, Tfip11, Tgfbr1,
Tgm2, Thada, Thap6, Thoc1, Thoc5, Thop1, Thtpa, Thumpd3, Ticam1, Tifab, Timm10, Timm17b, Timm8b, Tiparp, Tkt, Tlr4, Tm6sf1, Tm9sf1, Tm9sf4, Tmbim4, Tmbim6, Tmc8, Tmco6, Tmed10, Tmed2,
Tmem106b, Tmem121, Tmem123, Tmem129, Tmem135, Tmem14a, Tmem154, Tmem161b, Tmem164, Tmem176a, Tmem176b, Tmem184a, Tmem185b, Tmem198, Tmem203, Tmem208, Tmem219, Tmem223, Tmem33, Tmem38a, Tmem39a, Tmem41a, Tmem43, Tmem59, Tmem86a,
Tmem88, Tmprss9, Tmsb10, Tmsb4x, Tmub2, Tmx3, Tnf, Tnfaip8l2, Tnfrsf11b, Tnfrsf12a, Tnfrsf13b, Tnfrsf1b, Tnfrsf21, Tnfsf14, Tnik, Tnip3, Tnk1, Tnks2, Tnni2, Tnni3, Tnnt1, Tomm22, Tomm6, Top3b, Tor1b,
Tpd52l2, Tpm4, Tpp2, Tprkb, Trappc1, Treml1, Treml2, Trim11, Trim16, Trim26, Trim35, Trim69, Trim8, Trip10, Trmt1, Trmt112, Trpv2, Tsc22d4, Tspan32, Tspan4, Tspyl1, Tssc4, Tssk6, Ttc1, Ttc32,
Ttf1, Ttll1, Tuba4a, Tuba8, Tubb2a, Tubb6, Tubd1, Tusc3, Tut1, Twf2, Txndc12, Txndc2, Txnip, Txnl4a, Txnl4b, Tymp, Tyw1, Tyw2, U2af1l4, Uba3, Uba7, Ubac2, Ubap2, Ubb, Ube2d3,
Ube2f, Ube2j2, Ube2l6, Ube2m, Ube2q1, Ube2r2, Ube2t, Ubl7, Ubn2, Ubr4, Ubxn1, Ubxn4, Uchl5, Ucp2, Ufsp1, Ufsp2, Unc13a, Unc50, Unk, Uqcrc1, Urgcp, Urm1, Uros, Usf1, Usp11,
Usp18, Usp28, Usp37, Usp39, Usp40, Usp48, Usp8, Uspl1, Utp3, Vav1, Vav3, Vdac1, Vma22, Vps16, Vps45, Vps4a, Vps52, Vps72, Wasf2, Wbp2, Wdfy2, Wdr11, Wdr18, Wdr24, Wdr36,
Wdr43, Wdr46, Wdr48, Wdr5, Wdr55, Wdr5b, Wdr75, Wdr76, Wipi2, Wnt6, Wrnip1, Wwc1, Xcr1, Xiap, Xkr7, Xpo1, Xpo5, Rad51, Xrcc5, Xrn2, Yif1b, Yipf3, Yipf4, Ypel3, Ythdc1,
Ythdf3, Zbtb24, Zbtb3, Zbtb37, Zbtb41, Zbtb7a, Zbtb8a, Zbtb8os, Zbtb9, Zc3h7a, Zcchc7, Zeb2, Zfand3, Zfc3h1, Zfp1, Zfp28, Zfp3, Zfp512b, Zfp62, Zfpm1, Zfyve9, Zkscan1, Zkscan5, Zmym6, Znhit6,
Znrf4, Zpbp2, Zranb2, Zscan10, Zscan12, Zwint, Zyx, Zzef1
